actin polymerization or depolymerization
Dictyostelium discoideum, Gene Ontology annotations

Assembly or disassembly of actin filaments by the addition or removal of actin monomers from a filament.

Identifier: GO:0008154
Parent terms: is a actin filament organization
Child terms with annotated genes: actin filament polymerization (43); actin filament depolymerization (13)
Aspect: biological process
Evidence codes: IBA biological aspect of ancestor; IEA electronic annotation

Genes annotated directly (1):
- vasP (vasodilator-stimulated phosphoprotein): involved in, IEA

Genes annotated directly: involved in, IBA (8):
vilA sevA vilC gnrB gnrA gnrC vilB vilD

Further genes annotated to more specific terms (52):
- DDB_G0292878 (hypothetical protein)
- arpB (actin related protein 2)
- mgp1 (Cdc15/Fes/CIP4 domain-containing protein)
- DDB_G0288569 (hypothetical protein)
- corA (WD-40 repeat-containing protein)
- myoF (class I myosin)
- myoG (unconventional myosin heavy chain)
- efa1B (elongation factor 1 beta)
- myoD (class I myosin)
- arcA (actin related protein 2/3 complex, 41 kDa subunit)
- DDB_G0274695 (Cdc15/Fes/CIP4 domain-containing protein)
- forE (actin binding protein)
- cofC-2 (hypothetical protein)
- arcD (actin related protein 2/3 complex, 20 kDa subunit)
- DDB_G0271676 (Cdc15/Fes/CIP4 domain-containing protein)
- cofB (hypothetical protein)
- cofE (hypothetical protein)
- ctnA (component of the counting factor complex)
- arcE (actin related protein 2/3 complex, 16 kDa subunit)
- pakD (PAKA subfamily protein kinase)
- racB (Rho GTPase)
- DDB_G0283355 (hypothetical protein)
- cofD-1 (hypothetical protein)
- forD (actin binding protein)
- docD (DOCK family protein)
- cofA (hypothetical protein)
- myoE (class I myosin)
- arcB (actin related protein 2/3 complex, 34 kDa subunit)
- pten (3-phosphatidylinositol 3-phosphatase)
- forH (actin binding protein)
- hatA (actin binding protein)
- wipA (WH2 domain-containing protein)
- arpC (actin related protein 3)
- forA (actin binding protein)
- cofF (hypothetical protein)
- racG (Rho GTPase)
- DDB_G0271812 (hypothetical protein)
- DDB_G0267948 (hypothetical protein)
- gpaB (G-protein subunit alpha 2)
- forF (actin binding protein)
- cofC-1 (hypothetical protein)
- cofD-2 (hypothetical protein)
- DAip1 (WD40 repeat-containing protein)
- forB (actin binding protein)
- hatC (actin binding protein)
- nhe1 (Na-H exchanger)
- twfA (A6 family protein kinase)
- arcC (actin related protein 2/3 complex, 21 kDa subunit)
- elmoE (engulfment and cell motility ELM family protein)
- hatB (actin binding protein)
- ampA (adhesion modulation protein A)
- phdA (PH domain-containing protein)
